# FAM131B

Organism: Homo sapiens
Source: miEAA, miRTarBase mature

microRNAs (25):
- hsa-miR-1207-5p
- hsa-miR-1233-5p
- hsa-miR-125a-3p
- hsa-miR-3137
- hsa-miR-3190-3p
- hsa-miR-3202
- hsa-miR-338-3p
- hsa-miR-3614-3p
- hsa-miR-3714
- hsa-miR-3925-3p
- hsa-miR-3934-5p
- hsa-miR-4530
- hsa-miR-4533
- hsa-miR-4763-3p
- hsa-miR-515-5p
- hsa-miR-519e-5p
- hsa-miR-605-3p
- hsa-miR-6132
- hsa-miR-6778-5p
- hsa-miR-6808-5p
- hsa-miR-6836-5p
- hsa-miR-6893-5p
- hsa-miR-764
- hsa-miR-766-3p
- hsa-miR-940
